GAGE7 (Homo sapiens): relations recorded in curated interaction databases

GAGE7 interacts with EXOC3L2 (BioGRID) [PMID 32296183]; GAGE2D (BioGRID) [PMID 33961781]; GAGE8 (BioGRID) [PMID 33961781]; GMCL1 (BioGRID) [PMID 23029259, 25416956, 32296183]; GMCL2 (BioGRID) [PMID 25416956]; PLEKHF2 (BioGRID) [PMID 32296183]; PSMB5 (BioGRID) [PMID 32296183].